microRNA: cfa-miR-483
Species: Canis lupus familiaris
Database: miRDB v6.0
Method: targets predicted by MirTarget, scored from 50 to 100; a score above 80 is most likely real

Predicted targets, score 80 to 90 (21):
ANKRD13A, ATP8A2, BRS3, CAMKK2, CNOT6L, COPS2, HIVEP2, KIF3B, LCN8, LOC100685165, LUC7L2, MED1, MEF2C, MSH2, MYH9, NEK9, PHF20L1, PPIL4, RTL5, VWA5A, ZNF672

Predicted targets, score 90 to 100 (9):
- CHMP2B (charged multivesicular body protein 2B)
- IL20RA (interleukin 20 receptor subunit alpha)
- ARLN (allregulin)
- PGAM1 (phosphoglycerate mutase 1)
- AAGAB (alpha and gamma adaptin binding protein)
- RPUSD2 (RNA pseudouridine synthase domain containing 2)
- DYNC2I1 (dynein 2 intermediate chain 1)
- ZNF334 (zinc finger protein 334)
- OGT (O-linked N-acetylglucosamine (GlcNAc) transferase)

Transcript models since retired from RefSeq, score 80 or more (54):
- XM_014119777
- XM_014110400
- XM_005618880
- XM_005636204
- XM_014110398
- XM_538505
- XM_538668
- XM_014109957
- XM_014115685
- XM_014115678
- XM_014113708
- XM_014115673
- XM_014113343
- XM_014110401
- XM_014112737
- XM_014118640
- XM_014110399
- XM_014117552
- XM_014115680
- XM_545282
- XM_014115674
- XM_857314
- XM_014117516
- XM_014119900
- XM_014119776
- XM_005639159
- XM_005618124
- XM_003639154
- XM_005629478
- XM_005629475
- XM_005620337
- XM_861842
- XM_005619631
- XM_005637885
- XM_014118639
- XM_014109958
- XM_005629474
- XM_014115683
- XM_005626639
- XM_005619632
- XM_014119925
- XM_014119899
- XM_014117769
- XM_014117771
- XM_005626638
- XM_003639986
- XM_005626636
- XM_005629477
- XM_538149
- XM_014117770
- XM_005621128
- XM_014115669
- XM_014116603
- XM_014113342
